Curated Gene Ontology annotations of one organism
Evidence codes: ISS sequence or structural similarity

protein homodimerization activity (molecular function, GO:0042803)
- hemF (Oxygen-dependent coproporphyrinogen-III oxidase): enables, ISS

Organism: Synechococcus sp. CC9902
